Relations of Homo sapiens SCARF2 in curated interaction databases, through Pathway Commons

SCARF2 interacts with ABL1 (IntAct) [PMID 17474147]; ACE2 (BioGRID) [PMID 37499664]; CFTR (IntAct) [PMID 36012204]; CHRNB2 (BioGRID) [PMID 33961781]; CUL3 (BioGRID) [PMID 35563538]; FYN (IntAct) [PMID 17474147]; GRB2 (IntAct) [PMID 17474147]; ITGB2 (BioGRID) [PMID 33961781]; KCNK3 (IntAct) [PMID 36012204]; KLHL22 (IntAct/BioGRID) [PMID 28514442, 33961781]; LDLRAD1 (BioGRID) [PMID 33961781]; LMBR1L (BioGRID) [PMID 31073040]; NCK1 (IntAct) [PMID 17474147]; NOTCH2 (BioGRID) [PMID 33961781]; NRAS (BioGRID) [PMID 30639242]; SAAL1 (BioGRID) [PMID 33961781]; SAR1B (BioGRID) [PMID 35844135]; SCARF1 (HPRD) [PMID 12154095]; SEC61B (BioGRID) [PMID 32788342]; SFTPC (IntAct/BioGRID) [PMID 28514442, 33961781]; SLC39A5 (IntAct/BioGRID) [PMID 28514442, 33961781]; SPINT2 (IntAct/BioGRID) [PMID 28514442, 33961781]; TP53 (BioGRID) [PMID 32807901]; TRIM23 (BioGRID) [PMID 35844135].